TMEM184A
Homo sapiens, miEAA, miRTarBase mature

microRNAs (53):
hsa-miR-4644 hsa-miR-6799-3p hsa-miR-765 hsa-miR-6744-3p hsa-miR-1231 hsa-miR-6842-3p hsa-miR-7114-5p hsa-miR-6810-3p hsa-miR-3190-5p hsa-miR-4306 hsa-miR-4661-3p hsa-miR-324-3p hsa-miR-6754-5p hsa-miR-6764-5p hsa-miR-4673 hsa-miR-4269 hsa-miR-3176 hsa-miR-4763-3p hsa-miR-5582-5p hsa-miR-4270 hsa-miR-3652 hsa-miR-6504-5p hsa-miR-3922-3p hsa-miR-3173-5p hsa-miR-4512
hsa-miR-6752-3p hsa-miR-6758-5p hsa-miR-185-5p hsa-miR-4441 hsa-miR-4726-3p hsa-miR-7106-5p hsa-miR-4784 hsa-miR-1915-3p hsa-miR-1321 hsa-miR-4632-3p hsa-miR-4523 hsa-miR-6840-3p hsa-miR-4430 hsa-miR-6856-5p hsa-miR-134-3p hsa-miR-4505 hsa-miR-6801-3p hsa-miR-1207-5p hsa-miR-4739 hsa-miR-1913 hsa-miR-4645-5p hsa-miR-331-3p hsa-miR-5787 hsa-miR-3150b-3p hsa-miR-6715b-5p
hsa-miR-4756-5p hsa-miR-4757-5p hsa-miR-3064-5p
